Organism: Nakaseomyces glabratus CBS 138
Source: Gene Ontology annotations
Aspect: molecular function
Evidence codes: IEA electronic annotation

Genes annotated directly (1):
- PRO1: enables, IEA

GO term: glutamate 5-kinase activity
Catalysis of the reaction: L-glutamate + ATP = L-glutamyl 5-phosphate + ADP + H+.
Identifier: GO:0004349
Parent terms: is a phosphotransferase activity, carboxyl group as acceptor; is a amino acid kinase activity
